Disease: isolated mitochondrial myopathy
Species: Xenopus laevis
Database: Alliance of Genome Resources disease annotations
Description: A mitochondrial myopathy that is characterized by onset of proximal lower limb weakness and exercise intolerance in the first decade of life and that has material basis in heterozygous mutation in the CHCHD10 gene on chromosome 22q11.
Identifier: DOID:0081357
Synonyms: Autosomal dominant mitochondrial myopathy with exercise intolerance; IMMD; MITOCHONDRIAL MYOPATHY, ISOLATED, AUTOSOMAL DOMINANT
Parent terms: is a autosomal dominant disease; is a mitochondrial myopathy
Evidence codes: IEA electronic annotation

Associated genes (1):
- chchd10.L (coiled-coil-helix-coiled-coil-helix domain containing 10 L homeolog): implicated via orthology, IEA based on CHCHD10 (Hsa)
